Organism: Mus musculus
Source: Gene Ontology annotations
Aspect: biological process
Evidence codes: IMP mutant phenotype

Genes annotated directly (1):
- Apoe (apolipoprotein E): involved in, IMP PMID:23741427

Further genes annotated to more specific terms (1):
Stard4

GO term: lipid transport involved in lipid storage
The directed movement of lipids into cells that is part of their accumulation and maintenance.
Identifier: GO:0010877
Parent terms: is a lipid transport; part of lipid storage
Child terms with annotated genes: cholesterol transport involved in cholesterol storage (1)
